Organism: Homo sapiens
Source: miEAA, miRTarBase mature

microRNAs (7):
- hsa-miR-1301-3p
- hsa-miR-133b
- hsa-miR-148b-3p
- hsa-miR-200c-3p
- hsa-miR-378a-3p
- hsa-miR-506-3p
- hsa-miR-93-5p

microRNA set: GLI3
